microRNA set: AUUGCAC
Species: Gallus gallus
Database: miEAA, miRBase Seed family mature

microRNAs (4):
gga-miR-32-5p gga-miR-363-3p gga-miR-367 gga-miR-92-3p
